Organism: Homo sapiens
Source: Human Phenotype Ontology gene annotations

Genes with this phenotype in their diseases (6):
- HOXD13 (homeobox D13): syndactyly type 5 (OMIM:186300, 13/13)
- TPM2 (tropomyosin 2): arthrogryposis, distal, type 1A (OMIM:108120, 11/15)
- HOXA13 (homeobox A13): hand-foot-genital syndrome (OMIM:140000, 1/1)
- ADAMTS15 (ADAM metallopeptidase with thrombospondin type 1 motif 15): arthrogryposis, distal, type 12 (OMIM:620545, 5/5)
- IHH (Indian hedgehog signaling molecule): brachydactyly type A1 (OMIM:112500)
- LMX1B (LIM homeobox transcription factor 1 beta): nail-patella syndrome (OMIM:161200, 114/119)

Further genes annotated to more specific terms (2):
- RBBP8 (RB binding protein 8, endonuclease)
- TLK2 (tousled like kinase 2)

Phenotype: Absent distal interphalangeal creases
Absence of the distal interphalangeal flexion creases of the fingers.
Identifier: HP:0001032
Synonyms: Absence of skin creases over distal interphalangeal joints; Aplasia of the distal interphalangeal creases; Distal finger flexion creases absent
Parent terms: is a Absent phalangeal crease
Child terms with annotated genes: Absent fourth finger distal interphalangeal crease (2)
